PD227474
Homo sapiens, Probes & Drugs

Targets (10):
- TP53 (tumor protein p53): biochemical pActivity 5.3
- HTT (huntingtin): biochemical pActivity 4.75
- MAPT (microtubule associated protein tau): biochemical pActivity 4.72
- LMNA (lamin A/C): biochemical pActivity 4.85
- ALDH1A1 (aldehyde dehydrogenase 1 family member A1): biochemical pActivity 4.4
- KDM4E (lysine demethylase 4E): biochemical pActivity 4.45
- AMPC: biochemical pActivity 4.75
- HPGD (15-hydroxyprostaglandin dehydrogenase): biochemical pActivity 4.55
- RORC (RAR related orphan receptor C): biochemical pActivity 5.4
- GAA (alpha glucosidase): biochemical pActivity 4.4
